Organism: Caenorhabditis elegans
Source: Gene Ontology annotations
Aspect: biological process
Evidence codes: IBA biological aspect of ancestor

Genes annotated directly (1):
- cat-1 (Major facilitator superfamily (MFS) profile domain-containing protein): involved in, IBA

GO term: aminergic neurotransmitter loading into synaptic vesicle
The active transport of aminergic neurotransmitters into a synaptic vesicle. This import is fuelled by an electrochemical gradient across the vesicle membrane, established by the action proton pumps.
Identifier: GO:0015842
Parent terms: is a amine transport; is a neurotransmitter loading into synaptic vesicle
Child terms with annotated genes: tyramine loading into synaptic vesicle (1); octopamine loading into synaptic vesicle (1)
